T3M4
Homo sapiens, Harmonizome dataset BioGPS Cell Line Gene Expression Profiles

A immortal human cell line cell that has the characteristics: Pancreatic adenocarcinoma producing CEA. K-ras activated. Cell growth is slow. (Cell Line Ontology, CLO_0050113)

Set type: cell line
Association: gene-cell line associations by differential expression of gene across cell lines
Measurement: gene expression by microarray

High expression (904):
ARHGEF16, PLEKHH3, TICAM1, GJB5, SH3BP1, ADAM8, RAPGEFL1, KYAT1, HDC, FST, ZC3H12A, MMRN2, GOLGA2, PTK6, MXD1, AREG, SOX15, DLK2, TP63, H4C7, HCAR3, PDPN, RIGI, ATG12, SLC12A6,
GRB7, TNS4, EPPK1, SRY, ULBP2, HBEGF, ITGB4, TNNT3, TULP1, GPX3, BAIAP2, GPR153, ADRB2, CBLC, PDK2, ALOX12, THBD, RXRA, SP1, GFER, KRT6A, COL17A1, DSG3, CORO2A, ITGA2,
SOHLH2, LPAR3, RNF19B, CSTA, GJB3, XIAP, XCL1, CALB1, IRF6, HS3ST1, FEZ1, SH2D3A, REM1, QPCTL, SSH3, KLF3, CBX4, IL1A, SLC25A22, CNOT3, GTF2A1, KLF4, ITCH, ODF2, PTGES2,
NHERF2, RIN1, VASP, PGAM2, CDK9, PRKD2, PTBP3, MFN2, KDM7A, PDCL, BAK1, MEF2D, MINK1, PKP3, AP3S1, B4GALT1, MMP27, BAZ2A, ZNF787, TRAF4, GPN3, EPHB4, ATXN7L1, CTDSP2, WASF2,
JADE2, CAMKK2, ZBTB43, PCIF1, EFHD2, DGKA, PRDM10, EGFR, TIPARP, KCNN4, PDGFA, HSP90AB1, TUBB1, PLK3, OASL, KRT36, FBXO46, RAPGEF5, PPP4R4, MUC6, PTGS1, KLHL36, KRT5, TINAGL1, PDZD2,
INS, B3GALT4, TMEM156, EPN2, KCNIP2, ELMO3, TRIM29, EML2, OSBP2, LY6D, KRT14, KRT13, ABCG1, MC4R, RMI1, INVS, EFNB1, PCDH1, TAS2R4, GML, SBNO1, SERPINB1, MARK4, IGFALS, ZC3HAV1,
ARL4D, CSNK1E, FOXK2, GLE1, TRIP10, ZNF143, TYMP, BLCAP, NEK2, SLC7A5, MPZL2, PTGES3, ISG15, CCNF, ETS2, BCR, AGRN, TBL1XR1, FPGS, TOR4A, STRN4, LINC01565, MLF1, PNPO, BHLHE40,
JUNB, BICD2, CBX8, FSCN1, B4GALT5, GRK2, LTBP4, AMN, OR2J3, DDX60, FXR1, CLTB, IL4R, KRT17, ADAM15, HSPBP1, RHOD, SIAH2, DIAPH1, KLF13, CAPN1, ROM1, ZNF771, FOXI1, NAA80,
SOCS3, SPOUT1, DNAJC3, EGFL7, SCEL, EHF, SLC22A6, ARTN, GRTP1, HEYL, SULT1B1, AQP3, MAOA, SEC14L2, PPL, PCDHA10, FOSB, ZBTB16, CAMK2A, GPR87, CACNG3, EHBP1L1, PTPRH, KRT6B, ANO1,
ARHGEF4, A4GALT, ERCC2, TNIP1, ZNF419, KCNA6, ST6GALNAC4, LPCAT4, KCNK1, CD207, PXN, VAV2, BMAL2, ITPK1, RPS6KA4, ZSCAN2, COMP, SIGIRR, CCR5, ACKR5, PLSCR3, H3C11, SLC25A10, ESD, NT5C,
PRPF4, HSPA5, HSD3B2, CTNND1, NDE1, ITPR3, SRSF9, MTAP, OSTF1, SFN, CAV2, CNOT8, GNA15, FOXL1, UCHL3, KLF5, PBX2, PRKAA1, OGFR, PACC1, EPHA2, SPINT1, SMTN, IL1B, SBNO2,
EREG, ZBTB22, SAMD9, ZBTB5, ZNF81, JMJD7, CIB1, MYH6, TRAF2, CLEC10A, TAF1A, SLC16A3, CDKN2B, SLC3A2, CLDN1, FGFR3, OR1F1, CCR8, SSH1, TMEM184B, NFKBIL1, HERPUD1, TNFRSF4, RBP3, WNT7A,
NECTIN1, ANXA10, NRXN2, TMC7, PODXL2, CRB1, NLRP2, IRX4, PICK1, OLR1, C1orf116, DBP, ZNF264, CFD, MAGEA4, CHRNG, GAS8-AS1, B3GNT3, INAVA, ZNF484, RABL6, FXR2, LRRC36, MRGBP, NSMF,
RPS6, NUDT3, PPP1R13L, CKMT2, NOC2L, MCCC2, GPR6, DCTN2, TEAD3, DDIT3, F11R, KCNC4, ISOC2, EHD4, GPR157, ERF, TPBG, PPP2R1A, HAPLN2, AHCTF1, MIA2, AP2B1, NIPAL3, MBNL1, NEUROD6,
BCL10, AUH, RBMS2, CALM3, HRAS, INE1, TCOF1, RPS6KA1, PLD1, CPM, TYROBP, ESRRA, SQOR, GOLPH3L, ABCD2, VSX1, CARD10, PITPNM1, HMGA1, COMMD10, TBC1D2, NAB1, RAB14, MAPKAPK5, RSRC2,
TNFAIP1, ZGPAT, RTN2, ARL6IP4, TAP2, H2BC15, B9D1, N4BP1, HNRNPUL2, DDR1, RBM12B, FXYD3, MOGAT2, PPP5C, TARS1, DDI2, ISG20, FA2H, PLXNA2, SERPINB5, TONSL, IL15RA, NCF2, LYPD3, LIPE,
KRT15, PAK6, ZBTB7B, KCNC2, PADI3, IGLJ3, PLEKHG6, GTF3C4, LINC00597, UBAC1, POMC, CRKL, PDGFB, LIN28A, LTBR, ATXN2L, RHO, CTRB2, MRPL2, PRKG2, YIF1B, ERAP2, KLF15, KHDRBS2, RAB3A,
FLNB, GPSM2, HOXD12, MEAK7, NMRK2, SPTBN2, TUBB7P, ITGA6, VPS37B, SAV1, IL24, CD55, SDHB, MCL1, ISLR, DDIT4, PLXNA1, GSR, TMOD3, CBARP, ZFPL1, MYO1B, NPHP1, MRPS30, ID1,
ELAVL2, GATC, NCOR2, PA2G4, XRCC4, ATP5PD, ZNF814, STX16, OR7A10, CNN2, PHLDA1, MMP12, STX6, MPL, SEMA3F, PLAUR, TEP1, HSDL2, UQCRC1, IFI44, VEGFA, JAG2, CCR3, BRIX1, TES,
DFFA, AKR1C4, FANCE, TSPAN31, MAP2K1, RPS5, GOLPH3, NDRG1, PLCH2, SOX13, ZBTB17, RAD23B, ARFRP1, MRPS18B, TRAFD1, UBE2M, SORD, USP36, FNDC3B, TUBD1, NKX6-1, IRF7, LAMC2, PRRG4, FOS,
ADAP1, WFDC2, HERC2P3, S100A14, PRICKLE3, INCENP, KREMEN2, LAMA3, VPREB3, CASP1, RAC3, SERPINB2, LGALS14, NPBWR2, MED15, CD1B, ST7L, NXPH4, CYTH4, EPN1, AP3B1, GMEB2, CRYGC, GALNT3, OR5I1,
PRRG3, REG1B, TMC6, POFUT1, FAM131A, TBL3, GP2, EPO, PISD, ARG2, ANXA13, CLDN5, CDADC1, SIGLEC7, SLC16A7, NCK1, LAD1, GRIN2A, KIFC1, PNPLA2, ETAA1, ILRUN, PUM1, MYC, STX11,
PLCB3, FBXL8, XAB2, SPSB1, IGHMBP2, MAP1S, NRTN, PTGS2, MOCS2, SRP72, MAGEB2, DNAJC7, ACTL6A, NABP2, PACSIN3, IGKV4-1, KRT4, EBNA1BP2, GHSR, HTR6, RBBP8, CCL22, ZBTB11, BBC3, MICALL1,
PLA2G4A, GRM4, TAAR2, CDH22, IRF1, NFIL3, POU2F2, NET1, BSG, PGK2, PPP1R37, ASB6, RPL41, ZNF471, ERN1, PC, MET, SHB, COL10A1, NLE1, COX6A1, FGF7, OR3A2, ZNF281, GABARAPL1,
LOC100131510, CYP3A7, YOD1, LRP8, PSMB3, RGS2, CEND1, ANKZF1, CHAC1, LSM12, KLK13, DSCR4, TM4SF5, RCC1, KRT19, CLK3, PDLIM7, DUSP4, NOC4L, TGFA, S100A2, JUP, ETV2, NYX, PTGER1,
CATSPERZ, CSF3, ADIRF, ESRP1, ALDH3A1, ZNF165, CCL20, NRG1, RAB25, MEGF6, TRABD, H2BC8, DAO, MAST4, MAGEA11, HCG4, UNC93B1, CLSTN1, DNAJA4, ITGB6, AP1S1, NELFB, HIP1R, BORA, UQCRC2,
AZU1, ZNF551, TRPC6, SIPA1, CDC42, MRPS10, HERC5, KIF14, RS1, FABP2, FAM110D, TFAP4, COQ8B, SNRPD2, DNAJA2, RAC2, WIF1, ATP5F1D, CNKSR1, MAPK6, TNFRSF10B, HYAL4, USP15, CKS1B, COPZ1,
GRIA3, CCL1, LILRB5, CHST8, ABITRAM, RCOR1, SFSWAP, PRKCI, SMURF1, CSN1S1, ADCY10, PANK4, AGFG2, ZNF221, AKAP4, SH3GLB2, SLC38A2, BAG4, IPPK, PNLIP, IRF2, SPRR2C, ZNF780B, SLC12A3, CALML4,
KRT33A, OXSR1, PTCRA, STIP1, GCAT, MYOZ1, TUBGCP3, PIP5K1A, FOXJ1, EFHC2, DSP, RAD9A, CRYBA4, KIF20A, NDUFB5, GUCA2A, TTBK2, CUX2, PDCD1, MOCS1, JPT2, EXTL3, PERP, USP3, GNL1,
KRTAP9-9, FOXA2, POLR1G, ZNF280A, DDX51, DNTT, FZD10, TRPM4, CNTN1, COL4A6, KCND1, CISH, CDH1, FICD, ADAMTS7, ZNF276, UPK2, SECTM1, C8G, TCL1A, HSD17B1, PTGES, PELO, HDAC5, ABHD18,
NAA40, TPD52L2, YBX3, SLC9A7, GTPBP1, RBBP9, RIOK3, SNRNP40, PEX13, BST2, PLEK2, NANOG, F11, ELL2, YAP1, IFT54, TRIOBP, FMO6P, UBE2S, TTF1, GID8, FAT2, EVX1, RASSF7, AGPAT2,
MTSS2, GNGT1, AXIN1, LAX1, KIF2C, PTPRF, RALGDS, ZFP36, H2BC4, ZMYND10, SPAM1, SELENOF, TEX13A, TPI1, TACR2, MLXIPL, EEF1AKMT2, DSC1, ZNF646, SMAD3, ABCA7, SNHG20, WBP2, STN1, RPLP0,
TH, NMD3, RELA, NUP155, IKZF3, LCP1, SMARCD2, MAPK13, ATP11A, MCC, HPCAL4, CRX, EIF4A2, ANXA2P3, ZNF609, TMEM38B, HMMR, SPDEF, GHRHR, ADIPOR1, OTUB1, PRPS1L1, INF2, C11orf16, IGHM,
SFRP5, HMGA2, NAT2, PDIA2, NELFCD, CANX, LAMB3, MTHFSD, THOC6, FZR1, HBP1, SLC8B1, NECAB2, CYBB, NUP107, PRR13, ZAP70, CDYL, FUT1, LCN2, CDH3, CEP72, CLDN7, MLN, STAG3L1,
GLS2, PRO2964, FAM215A, TNFRSF1A, RTEL1, AHNAK, HPN, PLA2G2F, EFNA4, CCDC71, SNAPC1, PER2, TOM1L1, AAGAB, ZNF134, PPP2R2A, DDO, AAAS, DSN1, AQP5, TSEN34, SLC6A20, OSM, ADAMTS8, TSC22D1,
EGOT, RUNX1, FBRS, CDC27, PLEKHA1, JAG1, SCAMP1, NEMP1, CNMD, SEPTIN9, CLPB, POLR1F, OSBP, TGM2, NUSAP1, ADAM28, GNMT, HAS1, BIK, SNN, NCOA3, TAS2R13, SLC29A2, NCAPD2, GPX4,
PLCG2, ATP5MC1, RAB3D, IGF2BP2

Low expression (681):
CLASP1, MAT2A, ERCC3, AP5M1, TRAPPC8, IKBKG, CYB561D2, TECPR2, STX8, TXNL1, VAMP7, TBC1D17, HCCS, ZNF142, UNC50, POLR3C, PKD1P1, TXNL4A, ENTPD4, OR2C1, PAFAH1B1, STARD7, MDN1, SHQ1, CRBN,
TMEM131, UBP1, SLC35E2B, CMC4, NISCH, RPS27L, TIA1, NT5C2, ZC3H4, TRAK2, MED23, GAK, SUGP1, MCM3AP, CCDC92, POGLUT1, GET1, NAGK, ACTR10, VPS35L, CDK13, PMS1, ARL1, TRMT61B, RLIG1,
PHLPP2, OSGEP, MDH2, SLC61A1, EIF4H, DYNLL1, CRNKL1, RCOR3, ASNSD1, ATG101, POP4, UBE2J1, ITIH3, MAX, C1GALT1C1, WDCP, BMI1, CLN3, DDX23, SEMA7A, PIGN, MAN2A2, STYXL1, GMFB, RIC8B,
MGAT2, NUDT9, CD3G, TLK1, HSBP1, ZBTB1, REV3L, SEC23IP, ZMYM4, E2F3, GCC2, DNAJA1, SRR, PHTF2, CNDP2, FAM50A, VPS54, JADE3, RFPL3, ACAD8, TRPM8, PANK2, THADA, MAPK10, ZZEF1,
H2AZ2, POR, LETM1, PPM1B, YLPM1, TMEM62, CEP192, ASIC2, SUPT7L, CDC16, EMC6, LPIN1, TRAF3, FMR1, RBM5, EP300, TOR1A, PDXDC1, SLF2, SRSF1, TMEM53, MINPP1, RAPGEF2, FAM168B, CNOT2,
SLC9A6, CA5A, ITGB1BP1, ABCD4, URI1, TUBA1A, GAR1, TMEM147, PIGG, WDR7, DNAJC11, GEMIN7, FBXL5, CCNG1, GORASP2, ZC3H14, CPLANE2, ACSL1, UCN, SCAF8, MOSPD1, PRMT2, PIGF, STK38, MAEA,
SMAD2, MAGEH1, SLTM, NCOA6, TXNDC15, MFF, SSR4, FASTKD2, TMEM70, RAB21, RCC1L, PPP3CB, RBM8A, PDZD8, WRNIP1, METTL4, SMAD4, C1D, QDPR, SMIM7, SACM1L, CAPN7, OGT, CCDC93, NCOA2,
ATP5F1A, NDST2, MLXIP, MRPL34, VPS4B, CHPT1, ALOX15B, TTC3, CGRRF1, ROCK2, PARP3, NEMF, FBXO9, NSFL1C, FECH, TEX264, OR10H3, MRPL39, REPIN1, TMEM50A, TCTN3, MPHOSPH6, SRSF8, NNT, CUEDC2,
DEGS1, NT5DC2, TPGS2, THBS3, MBD3, SEC61A1, MRM3, SLN, SEH1L, FBXL12, COX6A2, PKIG, METTL13, USP9X, CREBBP, IFT46, SLC66A2, ATP13A1, TSN, SPAST, FBXO11, DBI, YY2, ZMPSTE24, RAB28,
PIN1, MYL5, TP53I3, USP11, NARS1, ZBTB24, RNF103, KIFAP3, OSTM1, TOP2B, RDH5, RENBP, OR7E37P, SECISBP2L, SLC22A5, NBAS, ZCCHC24, PROZ, MAN2B1, EIF4ENIF1, SRSF2, SIK2, CRYL1, PARM1, ALG13,
SPMAP2, CRADD, PEMT, SAMM50, ID2, MPP1, PAXBP1, LOC399491, SAMD4A, MLLT11, OCEL1, SACS, SS18L1, LMAN2L, DMXL1, EMC3, TTLL4, NTSR2, MPHOSPH8, PCNX4, SGPL1, PREPL, HTR1A, PANK3, RETREG2,
E2F6, SLC35A5, ATP6V0E2, TYK2, CDK19, RCAN1, RCHY1, SENP6, EIF3A, RBM12, PDLIM2, IER3IP1, WFS1, RAB15, BTN2A1, PPP1R7, PRR15L, SNX5, SCMH1, AP1S2, PKD2, PSMA7, B3GNT1, BRCC3, PIKFYVE,
TMEM115, FHL3, EXTL2, KAT6B, PBRM1, PIN4, TMPRSS6, BMPR1A, SYNJ1, NCOR1, TMCO1, EIF2B4, GFRA3, FES, DENND2B, CLASP2, ACAA2, TGOLN2, TBCE, VPS26A, PRKRA, PSMB4, ITGAE, NCK2, RAB6B,
ORC4, CRTC1, CPA3, TMEM39A, PMVK, SNX6, CRY2, PMM1, TMEM248, ZNF410, SH3BP5, RNF138, DZIP3, ZDHHC17, SERPINA6, ZNF16, WASHC5, KRCC1, GOLGA7, MTERF3, WDR13, RMC1, KIAA0232, PSMA2, BIN1,
ADGRA3, BTAF1, ZFTA, DPP8, RPL17, MAPK1IP1L, SIK3, MSRB2, KMT5B, CDS2, CHI3L2, PCDHGA3, GPR15, FASTKD1, ZNF574, PRPH2, ADCK2, WDR6, SLC25A38, TSSK2, DIP2C, GJA9, CLCA1, WDR11, ZDHHC6,
SIRT1, SPRING1, SRGAP2, LAMP2, IDS, CUL3, GPS2, NEK4, CYP20A1, EIF1AX, TGFBRAP1, SARS2, LOC157562, HOXA5, TACC1, ZNF638, CCR7, PCM1, HYDIN, TOM1, PSMF1, TAS2R16, DPYSL2, SAP130, VIPAS39,
RNF130, NGB, IRF8, BATF3, SLC5A6, SRSF7, SOCS7, REG3A, KIDINS220, DDX5, ATP6AP2, NSF, MAP4K1, GBA1LP, TRAPPC12, FBXW4, FAM193A, C22orf46P, SLC6A7, MGRN1, GLRX2, MRPL33, ABHD5, HGSNAT, THRB,
MTMR14, DPY19L1, MAS1, NTN3, LY6G5C, TCEAL4, EPHX3, NME7, PLPP1, PHYH, CLEC11A, SRPRB, STAM2, STAG1, BCL2L10, NSDHL, GDPD5, PKD2L1, PFKFB1, DIAPH3, LSS, ABCA4, MDH1, DCAF6, MCMBP,
MAGED2, CNIH1, NUP133, NFU1, ARMCX6, IFNA14, GLOD4, HGH1, CNR2, DYRK1A, UBXN2B, PNN, CHODL, SPOCK2, ZCCHC14, CCR2, ZBTB32, LRRC49, LILRA6, ST7, COX7A2L, PEX11B, BLMH, CCNP, DDX17,
GLB1, USP48, ARHGAP24, PI4KA, YPEL1, SF1, SLC38A10, TP53BP1, SOS1, TRIP12, CTBP1, PEPD, ACP2, SEMA4A, IGKV3-20, NCOA1, SLC1A4, GDF3, PMP22, ZNF24, TMEM8B, PTPN7, RASAL1, TIMCC, GPATCH1,
SNRPB2, SLC30A9, DYNC1LI1, ABR, NEK11, PGLS, MTR, RNASEH1, USP16, AMD1, VPS13B, RPS4X, TRIM33, TOM1L2, BTBD3, WDFY3, PIK3R5, DDRGK1, ADPRH, REC8, POGK, DDX39A, RALGAPB, PWP2, ADGRG3,
DOK3, EMID1, ANGEL2, MAVS, MKKS, HERC1, SETD2, IQSEC3, CASP3, CASQ2, HNRNPH2, DOT1L, ALG6, SCAMP3, VPS45, CHST4, SLC25A42, SPG7, C2CD2, OVGP1, MICU2, KIF25, AP1G1, P3H4, EIF5,
THAP1, SETD1B, ADO, NR1H3, MTMR6, EOGT, SLC26A2, COPS8, ERG28, KCNC3, ASF1A, LSAMP, TPSB2, CORO2B, PIK3C3, GIMAP5, VTN, XPC, ANAPC1, RNF186, ZNF536, LHFPL2, STIMATE, PLVAP, C1orf159,
IP6K2, TAAR5, SPTA1, UBE2N, GEMIN6, SGCB, SEPTIN2, C2orf42, SCCPDH, LARP1, GJB4, SLC13A4, LZTS3, COMMD4, PUM2, RASGRF1, YWHAH-AS1, TCTA, XPNPEP1, AMOT, LRRC32, HHLA1, MGST3, TTC21B, RABAC1,
ZSCAN9, RAP2C, ATMIN, SMG6, LZTFL1, ARL5A, KRT9, PGBD5, KAZALD1, UBQLN2, GUSB, PIP4K2A, HADHA, SMPD1, RHBG, KCNK13, CD19, PDE6G, BPHL, PARN, DNAI1, SRBD1, OBSL1, AP1G2, SNRK,
SLAMF1, FAM32A, CYP4A11, KIFBP, PARP4, ATP6AP1, HNRNPH3, CLIP3, ITGA9, SYTL2, FAM86C1P, ITGA8, NDUFB2, CALM1, TSLIG3A, MOB4, PRDX4, GNAZ, IDO1, LAMTOR5, PHKA1, ERH, ADAT1, UBB, CLK4,
TM4SF4, SH3BGRL, ARSB, TSNAXIP1, MTMR8, CHRNA6, ELMO2, SC5D, BABAM1, SEPHS1, ACOX3, HNRNPA3, NOL9, SEMA5A, GUCY1A1, CA6, USP14, IFFO1, SCML2, ZFYVE16, TMX4, DDX42, SCARA3, RBPJ, EPB41L4A,
PPP2R1B, CSF1R, SDF2, NACC2, ECHDC3, DNAJB12
